Organism: Homo sapiens
Source: Harmonizome dataset DisGeNET Gene-Disease Associations
Set type: disease
Association: gene-disease associations curated from genetic association studies
Measurement: genetic association by data aggregation from genome-wide association and other genetic association studies

Genes (269):
LMX1B, DNAAF1, MAP3K20, PTPN11, PPIB, MCIDAS, SPAG1, CFAP300, SPRTN, CRTAP, SOX10, LMOD3, DNAH1, HDAC8, KRAS, ZEB2, HNRNPK, KDM6B, NAA10, IFT52, MAGEL2, CD96, TELO2, CCNO, COG4,
LZTR1, RET, RAF1, NACC1, SLC9A6, DNAAF19, CLIP2, PIGT, ELN, DRC2, SETD5, HSD17B4, FREM2, CFAP298, MORC2, SYNE1, DRC1, EYA1, MEGF10, SCLY, SMC3, IFT43, UPF3B, MSTO1, TGFBR2,
PROKR2, BRAF, ITGA7, SEC23B, BAZ1B, FBN1, DVL3, CHRNG, DNAI1, CHRM3, EP300, RPGR, HPGD, ADGRG6, TBX5, MGAT2, RSPH9, RSPH4A, DMD, FBLN5, KLHL41, SEC24D, HUWE1, DNAAF2, RIT1,
ODAD3, RRAS, CTSA, NIPBL, EFNB1, MECP2, AKT1, ACTA1, BIVM-ERCC5, HACD1, PACS1, PQBP1, ATP7A, SMAD3, DRC4, TMEM43, WDR19, PPP2R1A, FRAS1, FLNA, FZD2, FKTN, LMNA, CFL2, PIGW,
PIEZO1, DYRK1A, PALB2, MYPN, SDHC, GAS2L2, TPM3, RFC2, PTCH1, SDHD, SYNE2, PIGO, EFEMP2, WDR35, DVL1, FHL1, DNAJB13, KAT6B, PUF60, PIEZO2, ALDH18A1, SMS, SIK3, SCARF2, NXN,
COL2A1, GAL3ST4, KRT7, CDAN1, NSUN2, MBTPS2, RASA2, BCOR, IFT122, SMC1A, RAB3GAP2, INPPL1, LRRC56, GTF2I, KMT2A, GPC4, NME8, SOS1, MYL2, TMEM94, EMD, ERCC5, MYF5, MRAS, SHOC2,
COL3A1, DNAI2, TGDS, FMR1, VPS13B, DHODH, TRIP4, TPM2, LIMK1, DNAAF6, MED12, SELENON, SOS2, NUP107, CBL, GNB1, RAD21, FOXG1, HSPG2, SRY, PGAP3, TGFBR1, AR, RPS6KA3, ODAD4,
SDHB, TBL2, TAL1, AMER1, CHST14, CCDC39, COL11A2, SLC2A10, RSPH3, CUL7, MYH3, NEB, MAP2K2, FGD1, KLLN, COL1A2, ZDHHC9, FGFR3, KIF7, WNT5A, NOG, PCGF2, TCF20, PIGL, PPP1CB,
NFIX, ROR2, CDH11, BMP2, ACTB, SLC16A2, LIG4, BBS9, MEGF8, DNAH11, SKI, PPP1R15B, TRIO, DNAAF11, IGBP1, ABL1, ATP6V0A2, TP63, TBCD, ERF, A2ML1, OFD1, RBM10, DNAAF5, DNAL1,
CBS, GTF2IRD1, MFAP5, TMEM231, ADAMTSL2, STK36, NRAS, RSPH1, NF1, SPECC1L, TSPYL2, CCDC40, IGF1R, PTEN, DDR2, DNAAF4, HYDIN, DNAJC21, IHH, FAM120AOS, PDHX, DNAH5, ODAD2, PGAP2, NOTCH3,
PIGV, FLNB, CREBBP, TCTN3, MATN3, GPC3, PIK3CA, VPS33A, ZBTB20, B3GLCT, PIGY, ODAD1, CCBE1, ZMYND10, DNAAF3, MAP2K1, SH3PXD2B, KDM5C, TP53

Set: Congenital Pectus Excavatum
Link: https://www.disgenet.org/browser/0/1/0/C0016842
